Angiopoietin 1 receptor (TEK)
Therapeutic Target Database, clinical trial target

Gene: TEK
Synonyms: hTIE2; VMCM1; VMCM; Tyrosine-protein kinase receptor TIE-2; Tyrosine-protein kinase receptor TEK; Tyrosine kinase with Ig and EGF homology domains-2; Tunica interna endothelial cell kinase; TIE2; P140 TEK; Endothelial tyrosine kinase; Endothelial Cell-Specific Receptor TIE-2; CD202b antigen; CD202b
Class: Kinase
EC number: EC 2.7.10.1
Function: Has anti-inflammatory effects by preventing the leakage of proinflammatory plasma proteins and leukocytes from blood vessels. Required for normal angiogenesis and heart development during embryogenesis. Required for post-natal hematopoiesis. After birth, activates or inhibits angiogenesis, depending on the context. Inhibits angiogenesis and promotes vascular stability in quiescent vessels, where endothelial cells have tight contacts. In quiescent vessels, ANGPT1 oligomers recruit TEK to cell-cell contacts, forming complexes with TEK molecules from adjoining cells, and this leads to preferential activation of phosphatidylinositol 3-kinase and the AKT1 signaling cascades. In migrating endothelial cells that lack cell-cell adhesions, ANGT1 recruits TEK to contacts with the extracellular matrix, leading to the formation of focal adhesion complexes, activation of PTK2/FAK and of the downstream kinases MAPK1/ERK2 and MAPK3/ERK1, and ultimately to the stimulation of sprouting angiogenesis. ANGPT1 signaling triggers receptor dimerization and autophosphorylation at specific tyrosine residues that then serve as binding sites for scaffold proteins and effectors. Signaling is modulated by ANGPT2 that has lower affinity for TEK, can promote TEK autophosphorylation in the absence of ANGPT1, but inhibits ANGPT1-mediated signaling by competing for the same binding site. Signaling is also modulated by formation of heterodimers with TIE1, and by proteolytic processing that gives rise to a soluble TEK extracellular domain. The soluble extracellular domain modulates signaling by functioning as decoy receptor for angiopoietins. TEK phosphorylates DOK2, GRB7, GRB14, PIK3R1; SHC1 and TIE1. Tyrosine-protein kinase that acts as cell-surface receptor for ANGPT1, ANGPT2 and ANGPT4 and regulates angiogenesis, endothelial cell survival, proliferation, migration, adhesion and cell spreading, reorganization of the actin cytoskeleton, but also maintenance of vascular quiescence.

Drugs by highest clinical status
Phase 2: AKB-9778 (activator)
Phase 1/2: DCC-2036 (inhibitor)
Phase 1: CEP-11981 (modulator); Altiratinib (inhibitor)
Discontinued in Phase 1: ARRY-614 (modulator)
Investigative: AP-101 (modulator); ABTAA; (4-Phenoxy-phenyl)-quinazolin-4-yl-amine (inhibitor); A-420983 (inhibitor); PMID21561767C8h (inhibitor); 3-(indole-3-yl)-4-phenyl-1H-pyrrole-2,5-dione (inhibitor); 3,4-di-(4-methoxyphenyl)-1H-pyrrole-2,5-dione (inhibitor); 3,4-diphenyl-1H-pyrrole-2,5-dione (inhibitor); 3-(4-methoxyphenyl)-4-phenyl-1H-pyrrole-2,5-dione (inhibitor)
